PD242345
Homo sapiens, Probes & Drugs

Targets (5):
- DRD1 (dopamine receptor D1): biochemical pActivity 6.58
- DRD5 (dopamine receptor D5): biochemical pActivity 5.6
- DRD4 (dopamine receptor D4): biochemical pActivity 8.96
- DRD3 (dopamine receptor D3): biochemical pActivity 6.72
- DRD2 (dopamine receptor D2): biochemical pActivity 5.98
